Organism: Homo sapiens
Source: Alliance of Genome Resources disease annotations
Evidence codes: IEA electronic annotation

Associated genes (2):
- TLR2 (toll like receptor 2): marker via orthology, IEA based on Tlr2 (Rno)
- TLR4 (toll like receptor 4): marker via orthology, IEA based on Tlr4 (Rno)

Disease: hymenolepiasis
A parasitic helminthiasis infectious disease that involves infection of the bowel by Hymenolepis nana or Hymenolepis diminuta. The symptoms include diarrhea, gastrointestinal discomfort, itchy anus, poor appetite and weakness.
Identifier: DOID:10074
Synonyms: dwarf tapeworm infection; Hymenolepiases; Hymenolepis Infection; Hymenolepis Infections; hymenolepis infectious disease
Parent terms: is a parasitic helminthiasis infectious disease; is a Cestode Infections
